# 2-hydroxyacylsphingosine 1-beta-galactosyltransferase activity (GO:0003851)

Organism: Homo sapiens
Source: miEAA, GO Annotations indirect mature

microRNAs (35):
hsa-let-7b-5p, hsa-miR-1-3p, hsa-miR-1197, hsa-miR-1200, hsa-miR-1227-3p, hsa-miR-126-5p, hsa-miR-1260b, hsa-miR-148b-3p, hsa-miR-155-5p, hsa-miR-16-5p, hsa-miR-192-5p, hsa-miR-20a-3p, hsa-miR-215-5p, hsa-miR-3117-3p, hsa-miR-3151-3p, hsa-miR-324-5p, hsa-miR-329-3p, hsa-miR-362-3p, hsa-miR-3646, hsa-miR-3658, hsa-miR-3662, hsa-miR-378a-5p, hsa-miR-3941, hsa-miR-4454, hsa-miR-4477a,
hsa-miR-4497, hsa-miR-4659a-3p, hsa-miR-4659b-3p, hsa-miR-4789-3p, hsa-miR-603, hsa-miR-6780a-3p, hsa-miR-6875-3p, hsa-miR-6881-3p, hsa-miR-7111-3p, hsa-miR-8485
